# GOMF_MEDIUM_CHAIN_FATTY_ACYL_COA_DEHYDROGENASE_ACTIVITY

Organism: Mus musculus
Source: MSigDB 2026.2.Mm, GO molecular function

medium-chain fatty acyl-CoA dehydrogenase activity

Members (8):
Acad11, Acad9, Acadl, Acadm, Acads, Acadsb, Acadvl, Ivd

Exact source: GO:0070991
